positive regulation of mRNA binding (GO:1902416)
Homo sapiens, miEAA, GO Annotations indirect mature

microRNAs (36):
hsa-let-7a-5p, hsa-let-7b-5p, hsa-let-7c-5p, hsa-let-7f-5p, hsa-miR-101-3p, hsa-miR-1226-3p, hsa-miR-129-5p, hsa-miR-130b-3p, hsa-miR-149-5p, hsa-miR-155-5p, hsa-miR-16-5p, hsa-miR-181b-5p, hsa-miR-186-5p, hsa-miR-21-5p, hsa-miR-218-5p, hsa-miR-221-3p, hsa-miR-29a-3p, hsa-miR-3136-3p, hsa-miR-320a-3p, hsa-miR-320c, hsa-miR-335-3p, hsa-miR-342-5p, hsa-miR-361-5p, hsa-miR-374a-5p, hsa-miR-378a-5p,
hsa-miR-3937, hsa-miR-423-3p, hsa-miR-425-5p, hsa-miR-452-3p, hsa-miR-455-3p, hsa-miR-615-3p, hsa-miR-7155-3p, hsa-miR-744-5p, hsa-miR-877-3p, hsa-miR-92a-3p, hsa-miR-99b-3p
